GO term: nucleoside phosphate metabolic process
Species: Dictyostelium discoideum
Database: Gene Ontology annotations
Description: The chemical reactions and pathways involving any phosphorylated nucleoside.
Identifier: GO:0006753
Synonyms: nucleoside phosphate metabolism
Parent terms: is a organophosphate metabolic process; is a nucleobase-containing small molecule metabolic process
Child terms with annotated genes: acyl-CoA metabolic process (24); nucleotide metabolic process (113); nucleoside monophosphate metabolic process (34); nucleoside diphosphate metabolic process (17); purine nucleoside triphosphate metabolic process (34); pyrimidine nucleoside triphosphate metabolic process (13); nucleotide-sugar metabolic process (20); coenzyme A metabolic process (8); nucleoside bisphosphate metabolic process (2); nucleoside phosphate catabolic process (24); nucleoside phosphate biosynthetic process (99)
Aspect: biological process
Evidence codes: IBA biological aspect of ancestor

Genes annotated directly (2):
- DDB_G0271376 (hypothetical protein): involved in, IBA
- DDB_G0282603 (hypothetical protein): involved in, IBA

Further genes annotated to more specific terms (166):
acaA, accA, acgA, acly, acrA, acsA, adk, adkA, adkB, amdA, aprt, aslA-1, atp1, atp5b, atp5C1, atp5D, atp5e, atp5O, atp6, atp9, ctps, dak, DDB_G0268136, DDB_G0268194, DDB_G0268360,
DDB_G0269046, DDB_G0269678, DDB_G0270184, DDB_G0272048, DDB_G0272224, DDB_G0272484, DDB_G0274871, DDB_G0275181, DDB_G0276321, DDB_G0276337, DDB_G0279053, DDB_G0280831, DDB_G0281523, DDB_G0281789, DDB_G0282611, DDB_G0282955, DDB_G0283015, DDB_G0283951, DDB_G0285525, DDB_G0285539, DDB_G0286085, DDB_G0286507, DDB_G0286603, DDB_G0287985, DDB_G0288039,
DDB_G0288465, DDB_G0288757, DDB_G0288981, DDB_G0289081, DDB_G0289551, DDB_G0290089, DDB_G0290401, DDB_G0290799, DDB_G0292442, DDB_G0292458, DDB_G0292546, DDB_G0292666, DDB_G0293580, dgk, dtymk, dut, enoA, enoB, fba, fpgt, g6pd-1, g6pd-2, gcA, gcdh, ggtA,
glk, gmd, gmkA, gna1, gnd, gnpda1, gpdA, gpi, gpmA, guaA, guaB, haao, hddc2, hgsA, hmgA, hmgB, hprT, idhC, idhM, itpa, kmo, kynu, mcfO, mdhA, mdhB,
mdhC, midA, mpgA, mpgB, mpi, mvd, mvk, nadsyn1, naprt, ndkC-1, ndkC-2, ndkM, parG, pde7, pdhA, pdhB, pdhC, pdhX, pdsA, pfkA, pgkA, pgl, pmmA, pmmB, ppcdc,
prsA, prsB, prsC, purA, purB, purC/E, purD, purF, purH, purL, purN, pyk, pyr1-3, pyr4, pyr56, pyrK, qprt, rpe, rpiA, scsA, scsB, scsC, sgcA, snfA, tal,
tgds, thyA, thyB, tkt-1, tkt-2, tpiA, uap1, udkA, udkB, udkC, udkD, ugpB, uppA, uprt, vatA, vatB
